Organism: Mus musculus
Source: Mouse Genome Informatics, Mammalian Phenotype annotations of single-gene genotypes

Genes whose perturbation gives this phenotype (12):
- Fbxl3 (F-box and leucine-rich repeat protein 3): Fbxl3<Afh>/Fbxl3<Afh> PMID:17463252; Fbxl3<Afh>/Fbxl3<+> PMID:17463252
- C1qtnf9 (C1q and tumor necrosis factor related protein 9): C1qtnf9<tm1(KOMP)Vlcg>/C1qtnf9<tm1(KOMP)Vlcg> PMID:24473438
- Wdr11 (WD repeat domain 11): Wdr11<Gt(Ayu21-KBW205)Imeg>/Wdr11<Gt(Ayu21-KBW205)Imeg> PMID:29263200
- Prokr2 (prokineticin receptor 2): Prokr2<tm1Api>/Prokr2<tm1Api> PMID:16537498
- Pyy (peptide YY): Pyy<tm1(cre)Hhzg>/Pyy<tm1(cre)Hhzg> PMID:16680491
- Otp (orthopedia homeobox): Otp<tm1Tlu>/Otp<tm1Tlu> PMID:11071765
- Arid1b (AT-rich interaction domain 1B): Arid1b<em1Hzhu>/Arid1b<+> PMID:28695822
- Gpr61 (G protein-coupled receptor 61): Gpr61<tm1Dgen>/Gpr61<tm1Dgen> PMID:21971119
- Avp (arginine vasopressin): Avp<tm1Lja>/Avp<+> PMID:14660745
- Ucp2 (uncoupling protein 2 (mitochondrial, proton carrier)): Ucp2<Gt(S20-3G1)Sor>/Ucp2<Gt(S20-3G1)Sor> PMID:18668043
- Lepr (leptin receptor): Lepr<db>/Lepr<db>; Lepr<db>/Lepr<db> PMID:378276
- Chd7 (chromodomain helicase DNA binding protein 7): Chd7<Gt(S20-7E1)Sor>/Chd7<+> PMID:21596839

Further genes annotated to more specific terms (12):
Alk, Cacna1b, Cpe, Ebf2, Fgf21, Grn, Gsx1, Hmx2, Hmx3, Magel2, Nos1, Stx1a

Phenotype: abnormal hypothalamus physiology
any functional anomaly of the ventral and medial region of the diencephalon forming the walls of the ventral half of the third ventricle, which is normally involved in the functions of the autonomic (visceral motor) nervous system and, through its vascular link with the anterior lobe of the pituitary gland, in endocrine mechanisms
Identifier: MP:0005645
Parent terms: is a abnormal brain physiology
Child terms with annotated genes: abnormal hypothalamus secretion (12)
